# Acute ST segment elevation myocardial infarction (disorder)

Organism: Homo sapiens
Source: DisGeNET, all sources
Class: Disease or Syndrome

Score below 0.1, mostly text-mined (17):
SERPINA5, PLAT, SFRP5, AGT, ALB, CHI3L1, CRP, CTSS, EPO, MME, MMP9, NPPB, PTX3, REN, CCL2, ESM1, IFNL1

UMLS: C1303258
